Organism: Homo sapiens
Source: Harmonizome dataset CTD Gene-Chemical Interactions
Set type: chemical
Association: gene-chemical associations by manual literature curation
Measurement: association by literature curation

Genes (694):
ABCB1, ABCC2, ABCC4, ABCG2, ABHD6, ABI3, ABR, ABTB3, ACHE, ACO1, ACO2, ACOX1, ACTG1, ACTN1, ACVR1B, ADAMTS17, AFP, AGR2, AGT, AHR, AHRR, AIFM1, AIP, AK3, AKT1,
AKT1S1, ALAD, ALB, ALDH3A1, ALPL, AMBP, ANAPC7, ANXA2, AOX1, AP1B1, AP2A1, APOA1, APOA4, APOE, AR, ARHGEF26, ARL10, ARL16, ARNT, ARNT2, ARVCF, ASB2, ASS1, ATF2, ATF3,
ATF6, ATG7, ATIC, ATP5F1A, ATXN1, ATXN2, AUH, BACH2, BANK1, BAX, BBC3, BCL2, BCL2L1, BCL6, BCL7C, BID, BLK, BMAL1, BMF, BRCA1, BST1, CA12, CA9, CADPS2, CALR,
CAMK2D, CAMK4, CASC3, CASP1, CASP3, CASP7, CASP8, CASP9, CAST, CAT, CBL, CBR1, CBR3, CBY1, CCDC137, CCK, CCKAR, CCL1, CCL11, CCL2, CCL5, CCNA2, CCND1, CCND2, CCNE1,
CCNG2, CCNT1, CCR2, CCR7, CCT2, CCT3, CD3E, CD4, CD40, CD40LG, CD44, CD5, CD69, CD80, CD82, CD86, CD8A, CD96, CDC25C, CDC37, CDC42EP1, CDH1, CDH4, CDK1, CDK19,
CDK2, CDK4, CDK7, CDKN1A, CDKN1B, CDKN2A, CDKN2B, CEBPA, CEBPB, CEBPD, CFL1, CFLAR, CGA, CGB3, CHUK, CLDN18, CLIC6, CLSTN2, CLTB, CMTM7, CNGA2, CNTN2, CORT, CRABP1, CRADD,
CREB1, CREB5, CREBBP, CRYZ, CSF2RB, CSK, CSN2, CTLA4, CTNNB1, CTSD, CTSL, CXCL1, CXCL12, CXCL8, CXCR1, CXCR4, CYB5R3, CYCS, CYP11A1, CYP17A1, CYP19A1, CYP1A1, CYP1A2, CYP1B1, CYP3A4,
DAP, DDIT3, DDX54, DENND5A, DERL1, DHRS11, DNMT1, DNMT3A, DNMT3B, DPF2, DSG3, DUSP14, DUSP5, DVL2, DVL3, E2F1, E2F2, E2F8, ECE1, EDC3, EEF2, EGF, EGFR, EGLN1, EGR1,
EHBP1L1, EIF2AK3, EIF2S1, EIF4B, EIF4EBP1, ELAVL1, ENO1, ENTPD2, EP300, EPHX1, ERBB3, ERN1, ERP29, ESR1, ESR2, EZH2, FAM50A, FANCA, FAS, FASN, FGA, FGF10, FGF2, FGF21, FHL2,
FLG, FN1, FOS, FOSB, FOSL1, FOSL2, FOXA1, FOXN4, FOXO3, FOXP3, FOXQ1, FSHB, FSHR, FST, GABRA6, GAPDH, GAS7, GCHFR, GDI1, GJA1, GJB1, GJD4, GLIPR1, GLIPR2, GLUL,
GNB5, GNRH1, GOLGA2, GPD1, GPR68, GPT, GPX3, GRAMD2B, GRB2, GREB1, GRIN1, GRIN2B, GRM2, GRPEL2, GSK3A, GSK3B, GSR, GSTA1, GSTA2, GSTA3, GSTA4, GSTM1, GSTM2, H1-6, H19,
H2AC1, H2AC18, H2AX, H2BC13, H3-3B, H3-4, H4C16, HDAC1, HDAC3, HDGFL2, HES1, HEXA, HEXB, HGS, HIF1A, HIGD2A, HINT1, HIP1, HIVEP3, HK1, HMOX1, HOXC10, HP, HPGD, HPGDS,
HRK, HSP90AB1, HSP90B1, HSPA1B, HSPA5, HSPA8, ICAM1, IDO2, IFNA1, IFNB1, IFNG, IGF1, IGF1R, IGF2, IGF2R, IGFBP1, IGFBP4, IGFBP6, IGH, IKBKB, IL10, IL12A, IL12B, IL13, IL17A,
IL17RD, IL1B, IL1R1, IL1RN, IL2, IL22, IL24, IL2RA, IL3RA, IL4, IL5, IL5RA, IL6, INO80B, INSR, IRS1, IRS2, ITGAL, ITGAX, ITPR1, ITPR2, IZUMO1R, JAK1, JPT1, JUN,
JUNB, JUP, KCNK7, KDM5A, KHDRBS1, KHSRP, KIF4A, KRAS, KRR1, KRT10, KRT7, LAMP1, LEP, LHB, LHCGR, LIMA1, LINGO2, LIPC, LMNA, LMNB1, LMO7, LPL, LRAT, LRPAP1, MAD2L1,
MAP2K1, MAP2K2, MAP3K11, MAPK1, MAPK14, MAPK3, MAPK8, MAPT, MARCKSL1, MBD2, MCM6, MDM2, MED24, MKI67, MLKL, MMP1, MMP10, MMP12, MMP13, MMP2, MMP3, MMP7, MMP9, MSMB, MT1A,
MTDH, MTOR, MUC1, MUC5AC, MYC, MYH7, MYH9, MYO1B, MYOF, NCBP1, NCOA1, NCOA2, NCOA3, NCOR2, NELFE, NFATC1, NFE2L2, NFIC, NFKB1, NFKB2, NFKBIA, NFKBIB, NFKBIZ, NKX2-5, NME2,
NMT2, NOLC1, NOP16, NOS2, NPC1, NPM1, NQO1, NQO2, NR2F1, NR3C1, NRIP1, NSF, NTRK2, NUCLEOLIN, OSBPL8, P2RY13, PAEP, PAFAH1B2, PARP1, PAX5, PBLD, PCK1, PCNA, PCNX3, PCP4L1,
PCSK1, PCSK2, PCYOX1L, PDAP1, PDE2A, PDE6G, PDGFRB, PDIA4, PDZD2, PEBP1, PEG3, PER1, PER2, PFKP, PGAM1, PGM2, PGR, PGRMC1, PHB1, PHC2, PIK3CD, PIK3R5, PKD1L2, PKM, PLA2G4A,
PLAT, PLAU, PLEC, PLEKHA5, PLXNC1, POLDIP3, POMC, PON3, POU2F1, PPARD, PPARG, PPIB, PPID, PPM1G, PRDM1, PRDX4, PRDX6, PRICKLE2, PRKAA1, PRKCA, PRKCB, PRKCD, PRKCE, PRKCQ, PRKRA,
PRL, PROM1, PROX1, PSCA, PSMA6, PSMB3, PSMB4, PSMC2, PTBP1, PTGES, PTGS2, PTPN6, PZP, QSOX1, RAB11A, RAB20, RABGAP1, RACK1, RAF1, RALGDS, RB1, RBM4, RBMS2, RECK, REL,
RELA, RELB, RERG, RETREG1, RHOQ, RPL10, RPL13, RPL13A, RPL18, RPL23, RPL24, RPL35A, RPL4, RPL7A, RPL8, RPLP0, RPLP2, RPS15, RPS23, RPS3, RPS3A, RPS4X, RPS5, RPS6, RPS6KA4,
RPS6KA5, RPS7, RPS9, RRP7A, RUNX2, RUNX3, RYR1, SCGB2A2, SCIN, SDC1, SELENBP1, SELL, SENP3, SEPTIN9, SERHL, SERPINB2, SERPINE1, SET, SFXN1, SGPP2, SHC1, SHH, SIN3A, SIX3, SLC11A2,
SLC19A1, SLC25A4, SLC2A1, SLC2A3, SLC2A4, SLC35D1, SLC38A9, SMAD2, SMARCA4, SMPD1, SNAI1, SNAI2, SOCS2, SOCS3, SOD1, SOD2, SORL1, SOS1, SOX4, SP1, SPINT1, SPMAP2, SPTAN1, SPTLC1, SRC,
SREBF1, SRMS, STAR, STAT3, STAT4, STAT5A, STAT5B, STIP1, STMN1, SULT1A1, SULT1E1, SYNJ2, SYT12, TAF5L, TARS1, TAT, TBC1D16, TBL1XR1, TCF4, TDRD7, TEDDM1, TERT, TEX264, TF, TFF1,
TGFA, TGFB1, TGFB2, TGFB3, TGM1, TH, THRA, TIPARP, TLR4, TLR7, TLR9, TMEM50B, TNF, TNFRSF18, TNFRSF1A, TNFRSF1B, TNFRSF9, TNFSF9, TNNI3, TNNT2, TOP1, TOP2A, TP53, TPH1, TPM1,
TPM2, TPM4, TPST2, TPT1, TRAF1, TRIM28, TRIO, TRIP11, TSC2, TSHB, TTR, TUBA4A, TXN, TYR, UBA52, UBAC2, UBALD2, UBE2L6, UBTF, UBXN4, UGT1A1, UGT1A3, UGT1A4, UGT1A6, UGT1A9,
UGT2B7, UPB1, UROD, VAV1, VCP, VDAC2, VEGFA, VIM, WBP1, WIPF3, WNT3A, WNT5A, WSCD1, XBP1, XDH, ZDHHC14, ZFP28, ZFP36L1, ZSCAN22

Gene list: Tetrachlorodibenzodioxin
Link: http://ctdbase.org/detail.go?type=chem&acc=D013749
